GO term: mRNA stabilization
Species: Xenopus tropicalis
Database: Gene Ontology annotations
Description: Prevention of degradation of mRNA molecules. In the absence of compensating changes in other processes, the slowing of mRNA degradation can result in an overall increase in the population of active mRNA molecules.
Identifier: GO:0048255
Parent terms: is a regulation of mRNA stability; is a RNA stabilization; is a negative regulation of mRNA catabolic process
Child terms with annotated genes: CRD-mediated mRNA stabilization (3); 3'-UTR-mediated mRNA stabilization (4)
Aspect: biological process
Evidence codes: IBA biological aspect of ancestor; IEA electronic annotation; ISS sequence or structural similarity

Genes annotated directly (4):
- cirbp (cold inducible RNA binding protein): acts upstream of or within, ISS
- elavl1 (ELAV like RNA binding protein 1): acts upstream of or within, ISS
- pabpc1l (poly(A) binding protein, cytoplasmic 1-like): acts upstream of or within, ISS; IEA
- rbm24 (RNA binding motif protein 24): acts upstream of or within, ISS | involved in, IBA

Genes annotated directly: acts upstream of or within, IEA (4):
larp1 pabpc1 larp1b pabpc4

Genes annotated directly: involved in, IBA (8):
dnd1 LOC100488959 LOC100496184 meioc.2 tent5b tent5c tent5d trmt9bl

Further genes annotated to more specific terms (6):
- csde1 (cold shock domain containing E1)
- dazl (deleted in azoospermia-like)
- elavl4 (ELAV like neuron-specific RNA binding protein 4)
- igf2bp3 (insulin like growth factor 2 mRNA binding protein 3)
- nucleolin (nucleolin multifunctional protein)
- syncrip (synaptotagmin binding cytoplasmic RNA interacting protein)
